LYL1 (LYL1 basic helix-loop-helix family member)
Homo sapiens, ChEA3 tissue library, skin

Content: genes co-expressed with the factor in samples of this tissue

Co-expressed genes (300):
LILRA2, RP11-288E14.2, EEF1A1P8, CTC-543D15.1, RP11-229P13.2, CTTN, RPS16P9, FTLP3, FKBP1C, EEF1GP1, SEC22B, RP11-553P9.1, AC018738.2, SAR1A, EEF1A1P28, ACTG1P11, ACTG1P2, RP11-64K7.1, CYP3A43, ANXA2P3, ACOXL, ZDHHC8BP, FTLP2, EEF1A1P2, RP11-9D8.1,
EEF1A1P14, GAPDHP72, MARCKSL1P2, RP11-439L8.2, SIGLEC11, ADRA1A, IFITM2, CTD-2063L20.1, NR1I3, SPCS2P4, OTUD6A, EEF1A1P38, CAPZA1, RPS6P20, SLAMF6, UNGP1, CIROZ, DPYSL2, AC110926.4, CFAP97D1, BICC1, HSP90AA6P, DMBT1L1, FAM114A1, ANXA2P1,
CHP1, RP11-566K19.12, TMSB4XP4, PHKG1, CLEC4C, RP11-169K16.8, ANXA2P2, RP11-69L16.5, SVOP, MKRN9P, SLC25A5P1, NDUFV2P1, PRXL2C, RP11-362F19.2, MINAR2, EEF1A1P22, RP11-153I24.5, MYT1L, RP11-234B24.6, RPL3P1, RPL7P47, RPL21P7, IAPP, FNIP1, GAPDHP38,
NOS2P3, RP11-85G20.2, RAP2B, Z97634.3, NPM1P33, NLRP12, RP11-267J23.1, RP11-208P4.1, MDS2, PSME2P2, RSPH10B2, POLN, RPL3P3, KCNK3, RPL3P5, EEF1A1P36, ARID5B, RP11-466F5.6, AC016712.1, PIP4K2A, TMEM263, RP11-809N15.3, TLR10, RPL3P7, FCRL2,
RP11-333E13.4, EEF1A1P25, RP11-804M7.1, RPS3AP49, PDCD6IPP2, KCTD19, FUT6, MTND4P30, IAH1, PRSS40A, NBPF17P, RPSAP53, EXOC3L2, BCL2L15, AC111200.2, ZNF969P, DOCK8-AS1, EEF1A1P19, AC005176.2, CSTL1, SCN11A, ZNF835, CNBD2, CAGE1, CTD-2542C24.2,
AC010886.2, CYP8B1, TTC16, LRRD1, EEF1A1P9, GAPDHP70, SRP14, PSPN, SLC30A2, FLJ42102, EEF1A1P29, TMEM191C, CDHR4, GAPDHP65, GP2, LSM12, SULT2A1, RP11-111F16.2, AC007325.1, SKP1, BOLL, C6orf62, MARCKS, SLC22A11, CNP,
SNTG1, FRRS1L, RP13-130D24.1, STRN3, RP11-407P2.1, TMEM169, AC156455.2, SLA2, GAPDHP71, GLRXP3, FRMPD3, RPL15P2, RPL21P127, SLC26A8, HMGB1P39, CDH17, SPIB, RP11-100N21.1, ACTBP1, SH2D6, TBXA2R, ATP1A4, GAPDHP73, CRTAM, RP1-72A23.3,
CTB-167G5.6, GAPDHP69, ACTG1P9, AP006285.1, AP006285.2, ZNF843, RP11-483G21.3, TAF1L, GAPDHP74, RPL15P20, STAT2, TWSG1, GAPDHP21, CEACAM22P, RP11-175P19.2, RP11-124D2.7, RP11-778D9.4, AC063976.7, LINC03042, RP11-134K1.2, CYP17A1, RP11-12M9.4, YWHAQP5, LRTM1, AGBL4,
CATIP, DNAJC3, IARS2P1, RHBG, VENTXP4, RP11-247I13.3, FAM153CP, RP11-480I12.9, TBX6, TASL, RPL3P8, MRPS36P1, RPL15P18, SLC36A2, MTCO1P53, VAMP5, SIGLEC8, RPL7P8, ATP6V0D2, AC006386.1, AC012005.1, IYD, RPL7P6, TCF23, MISO1,
TAPBP, CCDC158, CHURC1-FNTB, AC079834.1, PPP1CB, DNAAF6, IL40, PINLYP, DEPDC4, RP11-74M13.4, ZNF385C, RP11-49K24.6, GAPDHP64, CTD-2547L16.3, PDE6B, EIF5AP2, AL354828.1, AMD1P4, MTCO3P21, FTLP5, C1orf167, PSG10P, RP11-58E21.1, RPL21P129, KCNA7,
RNASEK-C17orf49, MEFV, FTL, RPL36AP15, CABP4, MSANTD1, CCDC198, EEF1A1P42, HAMP, WASHC2EP, ACTBP9, CSNK1A1, FOXL2NB, BSND, CTC-260F20.3, ZIM3, RP4-725G10.3, EIF3EP2, VSIG1, RWDD2B, MTND1P10, HSD17B13, RP5-988G15.1, LILRB1, GSTT4,
AQP6, XKR5, ARSG, RPL5P17, ARL11, PLA2G2C, DNAJC22, RP11-648O15.1, TMEM35B, ANKRD62, MTCO1P25, RP11-428G5.7, HSCB, NPM1P42, CCDC62, AC019109.1, COLGALT1, CTD-2158P22.1, SLC7A9, NPM1P34, SLC36A3, RPL3P12, ACSL6, MED15P9, TLK1
